Gene list: hsa-miR-216a
Species: Homo sapiens
Database: Harmonizome dataset TargetScan Predicted Nonconserved microRNA Targets
Link: http://www.targetscan.org/cgi-bin/targetscan/vert_70/targetscan.cgi?mirg=hsa-miR-216a
Set type: microRNA
Association: target gene-microRNA associations predicted using nonconserved miRNA seed sequences
Measurement: association by computational motif search

Genes (410):
CD200R1, PCDHGA11, ATP1B3, ZNF713, SLC66A3, SLC16A7, KATNAL2, CNTNAP3B, FAM24B, PTHLH, STARD3, CFL2, FMNL1, UPRT, COL9A1, TMED2, S100Z, BMP10, PELO, MACO1, ZMYND11, IKBIP, UTY, TMEM161B, TRMT9B,
FAM135B, NUFIP1, AGPAT5, ZNF274, PHF20L1, PLSCR1, SPEF2, SLC25A21, EEF1A1, MAGEA6, HNRNPH2, CREG2, XPNPEP3, LY75-CD302, TMSB4Y, CD302, NSUN6, UNC13C, CRBN, MAGEA3, TRIAP1, PLAAT5, MAP6D1, ERI2, ORC4,
POC1B, PEX1, CCDC43, KIAA0586, DCPH1, IDI1, PPM1B, SUCLG2, CFH, UNC80, LEKR1, VPS26A, TSPAN2, VPS35, TIPRL, MTO1, LTN1, MAPK10, PLRG1, ELP1, PUS10, AGBL2, PAPOLG, TCEAL6, SLC39A11,
DMXL2, GFM1, FIP1L1, DENND10, MIMS1, DDHD2, STK17B, GYPE, APOOL, CCL7, DISC1, CYP2B6, DZANK1, ZNF528, MAGEB10, C8orf58, NOM1, MBD4, PGCKA1, URB2, METTL17, TMEM41B, SCP2, LPP, DCUN1D2,
ERMP1, LARP1B, NCKAP1, TMPRSS4, ARMCX5, SPA17, XCL2, TIPE1, FDFT1, HDDC3, PPAT, AADAT, ABHD12B, AFAP1L2, ARCN1, KLF9, CAV2, FGFR1OP2, RS1, SLC46A1, PLA2G12A, DNAJC28, SYS1, BOD1L1, ST8SIA4,
WDR3, WDR5B, HAUS5, SDCBP, BRI3, HORMAD2, RGS6, DPT, GRIPAP1, CSGALNACT1, AKR1B10, OXGR1, EFHC2, CLDN16, GRAMD1C, CREBZF, CCDC59, DAP, CALCOCO2, PRKCH, STEAP2, YBX1, ANK3, ZNF175, CCNG2,
DCAF17, GBP4, SDHD, BMPR1A, CHAF1B, CDK16, SHOC2, SSB, AGA, LIPI, LAMC2, MYLK4, DHRS11, TEFM, CYP3A5, SERPINB8, HRH2, BBIP1, ANKRD34B, ARMCX1, H3-3B, MYBL1, IPO8, RPGRIP1L, PHKB,
WASHC4, HNRNPLL, APRG1, SH3BGRL, TRIM31, RPL36A-HNRNPH2, CEP70, ZSCAN21, ADGRL3, GPSM2, RMI2, EML4, GIMAP2, GPRASP3, JRKL, CNTLN, CDH6, PRPS1, TLE1, BBS9, ZC3H4, ZBED8, TRMT2B, CMPK1, ELF1,
LDAH, FKBP7, KIAA1328, RBM8A, POLR1F, ABHD17B, WASL, PIP4P2, QKI, RB1, RSRC1, KLHL8, ACSM2A, CEP128, GNAI1, E2F6, ZNF850, FBXO30, PARP8, EFCAB13, MAGEA2, CCDC71L, MAGEA2B, DST, RNF182,
CHSY3, STAM, MYO9A, KRTAP2-3, MAGEA12, C4BPA, AUTS2, DORIP1, ZNF649, TAFA2, BECN1, ACSM2B, PAFAH2, SLC9A9, CAPRIN1, ZNF623, LURAP1L, MRPS30, SHQ1, OLR1, MITF, IL13RA1, CTSV, PLPP5, HTR5A,
MOCS3, GPHRA, CAPN6, SPINK2, GTF2B, GPI, KIAA1191, PTGER3, HAUS6, ZNF606, TUBB, GLRA3, HARS2, SCNN1G, LRRC75B, RING1, VAV2, SLC26A7, USP48, MRPS11, WIZ, LYPLAL1, CCDC28A, SEPHS2, MS4A12,
PSME1, TM4SF1, MSANTD3-TMEFF1, TMEFF1, AKR1B15, ZFC3H1, CD44, NEK5, POLR1B, SEPSECS, CCNJ, BICD2, PRDX6, PRKAR1A, UGT2A3, ACTR10, SGCD, LYST, ATXN7L1, BTN2A1, POTEA, CCDC170, MAGEF1, PABIR1, LIPA,
MATCAP2, NEK6, AMN1, MICU3, HNRNPM, SLC26A2, DENND1B, SNRPD1, CHML, PCDHB5, PDSS2, INTS14, PPP2R3A, DCTD, N4BP2, TMED5, GKN2, DCAF16, CPS1, ALPK1, PCSK5, HUS1, ELOVL4, RNMT, ZNF365,
EVI2A, OPRK1, GSTCD, SERPINB5, NEMP2, CFAP210, PAK1, EDIL3, MTREX, ENDOD1, SIGLEC6, NLRP12, CEBPG, PGBD2, ALG13, CPAP, PAX9, RIC8A, GTF3C3, GLO1, AADAC, CAPZA2, ABRACL, PKDREJ, GANC,
LANCL1, NAA16, GPHRB, FAM228A, C5orf22, KCNE1, PAN3, STX17, ADAMTS16, GALC, ZFR, ENC1, AFP, CLCF1, HACD3, IFNL2, CNOT4, RAP2B, MTRFR, PIR, RFC3, SNCA, KRIT1, KBTBD11, EPYC,
NEK2, COPS4, RNASEH1, WDR31, HLTF, ZBTB4, HTR2A, FRK, FNIP1, CTCFL, UCHL5, DCLK1, PDCD11, TLL2, TNFRSF10D, DAZAP1, ASTN2, CFAP97, ACTR3C, SLAMF7, GGCT, NIPSNAP2, LOC100130451, PPHLN1, FOSB,
SOCS5, TXNDC9, GPR88, RNF125, REPS1, VIT, KIAA2013, ABCA13, ADAM18, ATP13A1
